# oral squamous cell carcinoma

Organism: Drosophila melanogaster
Source: Alliance of Genome Resources disease annotations
Evidence codes: IEA electronic annotation

An oral cavity cancer that has material basis in squamous cells.

Associated genes (86):
- btl (breathless): implicated via orthology, IEA based on FGFR3 (Hsa); IEA based on FGFR4 (Hsa)
- Det (Deterin): marker via orthology, IEA based on BIRC5 (Hsa)
- vtd (verthandi): marker via orthology, IEA based on RAD21 (Hsa)
- mnd (minidiscs): marker via orthology, IEA based on SLC7A5 (Hsa)
- htl (heartless): implicated via orthology, IEA based on FGFR3 (Hsa); IEA based on FGFR4 (Hsa)
- His2A:CG33856 (histone H2A): marker via orthology, IEA based on H2AX (Hsa)
- Ddr (Discoidin domain receptor): marker via orthology, IEA based on DDR1 (Hsa) | implicated via orthology, IEA based on DDR2 (Hsa)
- His2A:CG33853 (histone H2A): marker via orthology, IEA based on H2AX (Hsa)
- Cyp12a4 (Cytochrome P450 12a4): implicated via orthology, IEA based on CYP24A1 (Hsa)
- kay (kayak): marker via orthology, IEA based on FOSL2 (Hsa)
- His2A:CG33820 (histone H2A): marker via orthology, IEA based on H2AX (Hsa)
- His2A:CG33832 (histone H2A): marker via orthology, IEA based on H2AX (Hsa)
- Cyp49a1 (Cytochrome P450 49a1): implicated via orthology, IEA based on CYP24A1 (Hsa)
- Prx2 (Peroxiredoxin 2): marker via orthology, IEA based on PRDX2 (Hsa)
- CG7560 (uncharacterized protein): implicated via orthology, IEA based on MTHFR (Hsa)
- CG4332 (uncharacterized protein): implicated via orthology, IEA based on CLPTM1L (Hsa)
- His2A:CG33826 (histone H2A): marker via orthology, IEA based on H2AX (Hsa)
- Daxx (Daxx-like protein): implicated via orthology, IEA based on DAXX (Hsa)
- Prx1 (Peroxiredoxin 1): marker via orthology, IEA based on PRDX2 (Hsa)
- His2A:CG33847 (histone H2A): marker via orthology, IEA based on H2AX (Hsa)
- Cyp301a1 (Cytochrome P450 301a1): implicated via orthology, IEA based on CYP24A1 (Hsa)
- sl (small wing): marker via orthology, IEA based on PLCG1 (Hsa)
- His2A:CG33859 (histone H2A): marker via orthology, IEA based on H2AX (Hsa)
- trr (trithorax-related): marker via orthology, IEA based on KMT2D (Hsa)
- His2A:CG31618 (histone H2A): marker via orthology, IEA based on H2AX (Hsa)
- His2A:CG33823 (histone H2A): marker via orthology, IEA based on H2AX (Hsa)
- Cyp12d1-d (Cytochrome P450 12d1 distal): implicated via orthology, IEA based on CYP24A1 (Hsa)
- Egfr (Epidermal growth factor receptor): marker via orthology, IEA based on EGFR (Hsa), ERBB2 (Hsa); IEA based on ERBB4 (Hsa)
- His2A:CG33844 (histone H2A): marker via orthology, IEA based on H2AX (Hsa)
- Axn (Axin): implicated via orthology, IEA based on AXIN2 (Hsa) | marker via orthology, IEA based on AXIN1 (Hsa), AXIN2 (Hsa); IEA based on AXIN1 (Hsa)
- Cyp12e1 (Cytochrome P450 12e1): implicated via orthology, IEA based on CYP24A1 (Hsa)
- His2A:CG33841 (histone H2A): marker via orthology, IEA based on H2AX (Hsa)
- Cyp303a1 (Cytochrome P450 303a1): implicated via orthology, IEA based on CYP2E1 (Hsa)
- spok (spookier): implicated via orthology, IEA based on CYP1A1 (Hsa)
- Calr (Calreticulin): marker via orthology, IEA based on CALR (Hsa)
- His2A:CG33817 (histone H2A): marker via orthology, IEA based on H2AX (Hsa)
- Spn28Dc (Serpin 28Dc): marker via orthology, IEA based on SERPINE1 (Hsa)
- Gapdh2 (Glyceraldehyde 3 phosphate dehydrogenase 2): marker via orthology, IEA based on Gapdh (Rno)
- Caf1-105 (Chromatin assembly factor 1, p105 subunit): marker via orthology, IEA based on CHAF1B (Hsa)
- His2A:CG33865 (histone H2A): marker via orthology, IEA based on H2AX (Hsa)
- Arpc1 (Actin-related protein 2/3 complex, subunit 1): marker via orthology, IEA based on ARPC1B (Hsa)
- His2A:CG33835 (histone H2A): marker via orthology, IEA based on H2AX (Hsa)
- CG30016 (uncharacterized protein): marker via orthology, IEA based on TTR (Hsa)
- His2A:CG33850 (histone H2A): marker via orthology, IEA based on H2AX (Hsa)
- E(spl)m3-HLH (Enhancer of split m3, helix-loop-helix): marker via orthology, IEA based on BHLHE41 (Hsa)
- JhI-21 (Juvenile hormone Inducible-21): marker via orthology, IEA based on SLC7A5 (Hsa)
- His2A:CG33829 (histone H2A): marker via orthology, IEA based on H2AX (Hsa)
- Gapdh1 (Glyceraldehyde 3 phosphate dehydrogenase 1): marker via orthology, IEA based on Gapdh (Rno)
- Pvr (PDGF- and VEGF-receptor related): marker via orthology, IEA based on FLT3 (Hsa)
- E(z) (Enhancer of zeste): implicated via orthology, IEA based on EZH2 (Hsa) | marker via orthology, IEA based on EZH2 (Hsa)
- smal (smoke alarm): implicated via orthology, IEA based on DDR2 (Hsa) | marker via orthology, IEA based on DDR1 (Hsa)
- B-H1 (BarH1): marker via orthology, IEA based on BARHL2 (Hsa)
- Diap1 (Death-associated inhibitor of apoptosis 1): marker via orthology, IEA based on BIRC2 (Hsa), BIRC3 (Hsa); IEA based on BIRC3 (Hsa)
- Cyp12d1-p (Cytochrome P450 12d1 proximal): implicated via orthology, IEA based on CYP24A1 (Hsa)
- His2A:CG33838 (histone H2A): marker via orthology, IEA based on H2AX (Hsa)
- gskt (gasket): implicated via orthology, IEA based on GSK3B (Hsa)
- kug (kugelei): implicated via orthology, IEA based on FAT1 (Hsa)
- dl (dorsal): marker via orthology, IEA based on RELA (Hsa)
- MCPH1 (Microcephalin): marker via orthology, IEA based on MCPH1 (Hsa)
- hyx (hyrax): marker via orthology, IEA based on CDC73 (Hsa)
- p120ctn (p120 catenin): marker via orthology, IEA based on CTNND1 (Hsa)
- His2A:CG33814 (histone H2A): marker via orthology, IEA based on H2AX (Hsa)
- phtm (phantom): implicated via orthology, IEA based on CYP2E1 (Hsa)
- sgg (shaggy): implicated via orthology, IEA based on GSK3B (Hsa)
- Tet (Ten-Eleven Translocation (TET) family protein): marker via orthology, IEA based on TET2 (Hsa)
- Cyp12c1 (Cytochrome P450 12c1): implicated via orthology, IEA based on CYP24A1 (Hsa)
- Diap2 (Death-associated inhibitor of apoptosis 2): marker via orthology, IEA based on BIRC3 (Hsa); IEA based on BIRC2 (Hsa), BIRC3 (Hsa)
- spo (spook): implicated via orthology, IEA based on CYP1A1 (Hsa)
- Skp2 (S-phase kinase-associated protein 2): marker via orthology, IEA based on SKP2 (Hsa)
- Zir (Zizimin-related): marker via orthology, IEA based on DOCK6 (Hsa)
- Bap170 (Brahma associated protein 170kD): marker via orthology, IEA based on ARID2 (Hsa)
- Jra (Jun-related antigen): marker via orthology, IEA based on JUN (Hsa), JUNB (Hsa)
- Dif (Dorsal-related immunity factor): marker via orthology, IEA based on RELA (Hsa)
- tefu (telomere fusion): marker via orthology, IEA based on ATM (Hsa)
- Cyp12a5 (Cytochrome P450 12a5): implicated via orthology, IEA based on CYP24A1 (Hsa)
- His2A:CG33808 (histone H2A): marker via orthology, IEA based on H2AX (Hsa)
- His2A:CG33862 (histone H2A): marker via orthology, IEA based on H2AX (Hsa)
- CG9010 (uncharacterized protein): marker via orthology, IEA based on Gapdh (Rno)
- D (Dichaete): marker via orthology, IEA based on SOX2 (Hsa)
- p53 (p53): implicated via orthology, IEA based on TP53 (Hsa)
- Pten (Phosphatase and tensin homolog): marker via orthology, IEA based on PTEN (Hsa)
- Abl (Abl tyrosine kinase): implicated via orthology, IEA based on ABL1 (Hsa)
- Vha44 (Vacuolar H[+] ATPase 44kD subunit): marker via orthology, IEA based on ATP6V1C1 (Hsa)
- B-H2 (BarH2): marker via orthology, IEA based on BARHL2 (Hsa)
- CenG1A (Centaurin gamma 1A): marker via orthology, IEA based on AGAP2 (Hsa)
- Cyp12b2 (Cytochrome P450 12b2): implicated via orthology, IEA based on CYP24A1 (Hsa)

Identifier: DOID:0050866
Synonyms: mouth squamous cell carcinoma; OSCC
Parent terms: is a oral cavity cancer; is a Aerodigestive Tract Squamous Cell Carcinoma
